Organism: Mus musculus
Source: miEAA, GO Annotations indirect mature

microRNAs (3):
- mmu-miR-124-3p
- mmu-miR-3065-5p
- mmu-miR-129-5p

microRNA set: cellular response to progesterone stimulus (GO:0071393)
